# spondylometaphyseal dysplasia corner fracture type

Organism: Homo sapiens
Source: Rat Genome Database disease ontology annotations
Evidence codes: IAGP association of genotype and phenotype

A spondylometaphyseal dysplasia characterized by flake-like, triangular, or curvilinear ossification centers at the edges of irregular metaphyses that simulate fractures that has material basis in heterozygous mutation in FN1 on chromosome 2q35.

Genes annotated directly (2):
- FN1 (fibronectin 1): IAGP from ClinVar; IAGP from OMIM; IAGP from ClinVar PMID:1677003; 4 more
- COL2A1 (collagen type II alpha 1 chain): IAGP from ClinVar PMID:17078022; IAGP from ClinVar PMID:17163530; IAGP from ClinVar PMID:17576681; 3 more

Identifier: DOID:0112297
Synonyms: SMDCF; spondylometaphyseal dysplasia, Sutcliffe type
Parent terms: is a autosomal dominant disease; is a spondylometaphyseal dysplasia; is a Tibial Fractures; is a Growth Disorders
